GO term: N-acetyllactosaminide beta-1,3-N-acetylglucosaminyltransferase activity
Species: Canis lupus familiaris
Database: Gene Ontology annotations
Description: Catalysis of the reaction: a beta-D-galactosyl-(1->4)-N-acetyl-beta-D-glucosaminyl derivative + UDP-N-acetyl-alpha-D-glucosamine = an N-acetyl-beta-D-glucosaminyl-(1->3)-beta-D-galactosyl-(1->4)-N-acetyl-beta-D-glucosaminyl derivative + H+ + UDP.
Identifier: GO:0008532
Parent terms: is a acetylglucosaminyltransferase activity
Aspect: molecular function
Evidence codes: IBA biological aspect of ancestor; IEA electronic annotation

Genes annotated directly (4):
- LOC111097775 (uncharacterized LOC111097775): enables, IEA; IBA
- B3GNT8 (UDP-GlcNAc:betaGal beta-1,3-N-acetylglucosaminyltransferase 8): enables, IEA
- B3GNT4 (UDP-GlcNAc:betaGal beta-1,3-N-acetylglucosaminyltransferase 4): enables, IBA; IEA
- B3GNT3 (UDP-GlcNAc:betaGal beta-1,3-N-acetylglucosaminyltransferase 3): enables, IBA; IEA
